Organism: Caenorhabditis elegans
Source: Alliance of Genome Resources curated wild-type expression

Genes expressed here (67):
- ceh-88 (Homeobox domain-containing protein): (L4 larva Ce, in situ reporter) PMID:32814896
- pdfr-1 (Calcitonin receptor-like protein 1): (Nematoda Life Stage, in situ reporter) PMID:18390545
- dhc-3 (Dynein Heavy Chain): (Nematoda Life Stage, in situ reporter) PMID:21695221; (Nematoda Life Stage, in situ reporter) PMID:33378642
- ttll-11 (Tubulin polyglutamylase ttll-11): (Nematoda Life Stage, in situ reporter) PMID:29129530
- efhc-1 (DM10 domain-containing protein): (Nematoda Life Stage, in situ reporter) PMID:27193298; (Nematoda Life Stage, in situ reporter) PMID:30810526; 1 more
- zfh-2 (Zinc Finger and Homeobox;Zinc finger homeobox protein 4;Zinc finger protein): (L4 larva Ce, expression assay) PMID:32814896
- sox-3 (Transcription factor sox-3): (Nematoda Life Stage, RNA in situ) PMID:26153233
- ceh-89 (Homeodomain-only protein): (L4 larva Ce, expression assay) PMID:32814896
- nsy-7 (Transcription factor nsy-7): (L4 larva Ce, in situ reporter) PMID:32814896
- acc-2 (Acetylcholine-gated chloride channel subunit acc-2): (Nematoda Life Stage, in situ reporter) PMID:33378642
- ceh-39 (Homeobox protein ceh-39): (L4 larva Ce, in situ reporter) PMID:32814896
- che-2 (WD_REPEATS_REGION domain-containing protein): (Nematoda Life Stage, in situ reporter) PMID:10518500
- flp-12 (FMRF-Like Peptide): (Nematoda Life Stage, in situ reporter) PMID:33378642
- unc-5 (Netrin receptor unc-5): (Nematoda Life Stage, in situ reporter) PMID:10631179
- daf-7 (Dauer larva development regulatory growth factor daf-7): (Nematoda Life Stage, RNA in situ) PMID:25303524
- trpa-1 (Ion transport domain-containing protein;Transient receptor potential cation channel subfamily A member 1 homolog): (Nematoda Life Stage, in situ reporter) PMID:17450139
- ceh-82 (Homeobox domain-containing protein): (L4 larva Ce, in situ reporter) PMID:32814896
- tyra-3 (G-protein coupled receptors family 1 profile domain-containing protein): (Nematoda Life Stage, in situ reporter) PMID:21412235
- npr-2 (G-protein coupled receptors family 1 profile domain-containing protein): (Nematoda Life Stage, in situ reporter) PMID:25527285
- ceh-100 (Homeobox domain-containing protein): (L4 larva Ce, expression assay) PMID:32814896
- exc-7 (RRM domain-containing protein): (newly molted young adult hermaphrodite Ce, expression assay) PMID:32550450
- ceh-74 (Homeobox domain-containing protein): (L4 larva Ce, in situ reporter) PMID:32814896
- sra-35 (Serpentine Receptor, class T): (Nematoda Life Stage, in situ reporter) PMID:29293491
- pcrg-1 (Parkin coregulated gene protein homolog): (Nematoda Life Stage, in situ reporter) PMID:27193298
- dylt-2 (Tctex1 domain-containing protein 2): (Nematoda Life Stage, in situ reporter) PMID:15790967
- arl-13 (ADP-ribosylation factor-like protein 13B): (Nematoda Life Stage, in situ reporter) PMID:15314642
- sax-3 (Protein sax-3): (Nematoda Life Stage, in situ reporter) PMID:33378642; (Nematoda Life Stage, in situ reporter) PMID:9458046
- C33A12.4 (TFIP11): (Nematoda Life Stage, in situ reporter) PMID:15693946
- ocr-4 (Ion transport domain-containing protein): (Nematoda Life Stage, in situ reporter) PMID:12160748; (Nematoda Life Stage, in situ reporter) PMID:27731314
- ceh-30 (Homeobox protein ceh-30): (L4 larva Ce, in situ reporter) PMID:32814896
- vab-3 (Paired box protein 6 homolog): (L4 larva Ce, in situ reporter) PMID:32814896
- ceh-44 (Homeobox protein cut-like ceh-44): (L4 larva Ce, expression assay) PMID:32814896
- ceh-41 (Homeobox domain-containing protein): (L4 larva Ce, in situ reporter) PMID:32814896
- jbts-14 (Transmembrane protein 237 homolog): (Nematoda Life Stage, in situ reporter) PMID:15693946
- srg-5 (Serpentine receptor class gamma-5): (Nematoda Life Stage, in situ reporter) PMID:29293491
- nphp-1 (Nephrocystin-1-like protein): (Nematoda Life Stage, in situ reporter) PMID:15693946
- mapk-15 (Mitogen-activated protein kinase 15): (Nematoda Life Stage, in situ reporter) PMID:29301909; (Nematoda Life Stage, in situ reporter) PMID:28745435
- atat-2 (Alpha-tubulin N-acetyltransferase 2): (Nematoda Life Stage, in situ reporter) PMID:21068373
- ocr-2 (Ion transport domain-containing protein): (Nematoda Life Stage, in situ reporter) PMID:33378642
- dyla-1 (DYnein Light chain, Axonemal p28 type): (Nematoda Life Stage, in situ reporter) PMID:21695221
- goa-1 (Guanine nucleotide-binding protein G(o) subunit alpha): (Nematoda Life Stage, in situ reporter) PMID:7886454
- ceh-48 (One cut domain family member): (L4 larva Ce, in situ reporter) PMID:32814896
- arl-6 (ADP-ribosylation factor-like protein 6): (Nematoda Life Stage, in situ reporter) PMID:15314642
- che-13 (Intraflagellar transport protein che-13): (Nematoda Life Stage, in situ reporter) PMID:12651157
- ceh-58 (Homeobox domain-containing protein): (L4 larva Ce, expression assay) PMID:32814896
- tbb-4 (Tubulin beta-4 chain): (Nematoda Life Stage, in situ reporter) PMID:20421600
- nphp-2 (ANK_REP_REGION domain-containing protein): (Nematoda Life Stage, in situ reporter) PMID:25501555
- ceh-38 (Homeobox protein ceh-38;One cut domain family member): (L4 larva Ce, in situ reporter) PMID:32814896
- eat-20 (Abnormal pharyngeal pumping eat-20): (Nematoda Life Stage, in situ reporter) PMID:10655217
- eat-4 (Major facilitator superfamily (MFS) profile domain-containing protein;putative vesicular glutamate transporter eat-4): (Nematoda Life Stage, in situ reporter) PMID:24243022; (Nematoda Life Stage, in situ reporter) PMID:33378642; 1 more
- ceh-18 (Homeobox protein ceh-18;POU domain protein): (L4 larva Ce, in situ reporter) PMID:32814896
- osm-5 (Intraflagellar transport protein 88 homolog): (Nematoda Life Stage, immunohistochemistry) PMID:11290289; (Nematoda Life Stage, in situ reporter) PMID:11290289
- ceh-21 (Homeobox protein ceh-21): (L4 larva Ce, in situ reporter) PMID:32814896
- nphp-4 (uncharacterized protein): (Nematoda Life Stage, in situ reporter) PMID:15693946
- bbs-5 (BBSome complex member bbs-5): (Nematoda Life Stage, in situ reporter) PMID:15137946
- klp-6 (Kinesin-like protein): (Nematoda Life Stage, in situ reporter) PMID:33378642
- lin-41 (Protein lin-41): (Nematoda Life Stage, expression assay) PMID:35622497
- osm-6 (Intraflagellar transport protein 52 C-terminal domain-containing protein): (Nematoda Life Stage, in situ reporter) PMID:9475731
- unc-103 (Cyclic nucleotide-binding domain-containing protein;Potassium voltage-gated channel unc-103): (Nematoda Life Stage, in situ reporter) PMID:16399684
- tub-1 (Tubby protein homolog 1): (Nematoda Life Stage, in situ reporter) PMID:15790967
- osm-9 (Ion transport domain-containing protein): (Nematoda Life Stage, in situ reporter) PMID:9334401; (Nematoda Life Stage, in situ reporter) PMID:33378642; 1 more
- npr-1 (Neuropeptide receptor npr-1): (Nematoda Life Stage, in situ reporter) PMID:12410311
- egl-43 (Zinc finger protein egl-43): (Nematoda Life Stage, immunohistochemistry) PMID:10049362
- dyrb-1 (Dynein light chain roadblock): (Nematoda Life Stage, in situ reporter) PMID:21695221
- trp-4 (Ion transport domain-containing protein): (Nematoda Life Stage, in situ reporter) PMID:33378642
- tba-9 (Tubulin alpha chain): (Nematoda Life Stage, in situ reporter) PMID:20421600
- clc-6 (Clc-like protein): (Nematoda Life Stage, in situ reporter) PMID:15693946

Structure: OLQVL
Quadrant outer labial neuron
Identifier: WBbt:0004437
Parent terms: is a head neuron; is a OLQ; part of anterior ganglion (post); part of OL quadrant ventral left sensillum
